# nox1

Organism: Homo sapiens
Source: Harmonizome dataset GeneRIF Biological Term Annotations
Set type: biological term
Association: gene-biological term associations from literature-supported statements describing functions of genes
Measurement: association by literature curation

NADPH oxidase 1. This gene encodes a member of the NADPH oxidase family of enzymes responsible for the catalytic one-electron transfer of oxygen to generate superoxide or hydrogen peroxide. Alternatively spliced transcript variants encoding multiple isoforms have been observed for this gene. [provided by RefSeq, Nov 2012] (NCBI Entrez Gene Database, 27035)

Genes (29):
- XPC (XPC complex subunit, DNA damage recognition and repair factor)
- TNFRSF10A (TNF receptor superfamily member 10a)
- STAT3 (signal transducer and activator of transcription 3)
- YWHAQ (tyrosine 3-monooxygenase/tryptophan 5-monooxygenase activation protein theta)
- PDIA4 (protein disulfide isomerase family A member 4)
- NOXO1 (NADPH oxidase organizer 1)
- HGF (hepatocyte growth factor)
- SRC (SRC proto-oncogene, non-receptor tyrosine kinase)
- NOX3 (NADPH oxidase 3)
- NOXA1 (NADPH oxidase activator 1)
- ARHGEF7 (Rho guanine nucleotide exchange factor 7)
- RAC1 (Rac family small GTPase 1)
- CYBA (cytochrome b-245 alpha chain)
- IL10 (interleukin 10)
- CYBB (cytochrome b-245 beta chain)
- ITGA2 (integrin subunit alpha 2)
- MMP2 (matrix metallopeptidase 2)
- NOS1 (nitric oxide synthase 1)
- RFK (riboflavin kinase)
- NOS2 (nitric oxide synthase 2)
- SH3PXD2A (SH3 and PX domains 2A)
- GATA6 (GATA binding protein 6)
- NOX1 (NADPH oxidase 1)
- NOX4 (NADPH oxidase 4)
- NCF1 (neutrophil cytosolic factor 1)
- ITGA3 (integrin subunit alpha 3)
- TNFRSF10B (TNF receptor superfamily member 10b)
- MUC5AC (mucin 5AC, oligomeric mucus/gel-forming)
- RHOA (ras homolog family member A)
